Organism: Homo sapiens
Source: DSigDB
Evidence: approved drug, ChEMBL activity

Targets (1):
- GMNN (geminin DNA replication inhibitor): Potency 23715.0 nM

Compound: ethylestrenol
